FOXE1 (forkhead box E1)
Homo sapiens, ChEA3 tissue library, endocrine glands

Content: genes co-expressed with the factor in samples of this tissue

Co-expressed genes (300):
ID4, TSHR, TMT1A, ID1, TG, PRR15L, SLC20A2, GALNT18, CTD-2182N23.1, PAX8, HIRA, SMAD6, SCUBE3, GPX3, SLC1A1, ARHGAP6, BMP7, PRKX, BCL2, CELSR2, LPCAT2, FCGBP, NEBL, MMP15, EPB41L4B,
TMEM50B, ISM1, ADD3, TPO, NPNT, ASAH1, SLC5A8, IYD, BMP8B, FZD1, LIPG, CD24, C16orf89, GAL3ST3, PRDM16, CCDC85A, HSD17B4, PLEKHH1, PDE8B, ESAM, SDC2, FMOD, AHCYL2, FAAH, PDIA3,
ST3GAL1, SLC26A7, TRIM2, NT5C2, PARM1, MTCH1, WSCD2, ELMO1, SH3BGRL2, AC009237.11, CDH16, SMAD9, CREB3L2, GLUL, WDR72, RP11-529A4.4, TMEM123, DIO1, RIOX2, MTARC1, SLC39A11, SORD, LRP8, APMAP, GJD3,
COL23A1, SASH1, BNIP3P18, SORT1, ST6GALNAC2, SBF1, TMEM125, KIT, IRS4, ZFP36L2, SNTA1, SLC25A42, PARP8, WFS1, ATOH8, CSGALNACT1, B3GNT9, GNA14, STX12, SLC26A4, PRAG1, ARHGEF5, AKAP1, PDIK1L, GALNT17,
NDFIP1, MAOA, SYNDIG1, TNFRSF11B, LGI3, ZMAT4, ACADL, CLN5, STXBP5L, TOM1L2, TFF3, USP54, FAM167A, CDON, RRBP1, DIO2, BMP8A, CYBRD1, PGF, CLIC3, OLFML2A, AC009237.17, AC009238.7, LTBP2, SLC4A4,
CCNI, RNF144B, PTPN21, WWOX, TXNDC11, AKT2, PLPP3, HSP90B1, ARHGAP31, KDM4B, MATN2, MMP28, CTAGE4, HLF, DUOX1, APBB2, ZMIZ1, IFT140, SCNN1A, TPMT, SALL1, SACK1F, NTRK2, KLF13, PRKCQ,
IVD, UBTFL5, PRDM11, TRMT9B, OR2A13P, GLCCI1, VEGFC, IGFBPL1, OCLN, MAGI1, OR7E85P, NKX2-1, RAP1GAP, GOLGA8N, SNED1, OCA2, GRID1, HYOU1, KLHL14, TPD52, CTBP2, ABHD12, CMTM4, LRIG1, LRIG3,
CLDN3, MYO5C, PFKFB2, CRABP1, KLHDC7A, SLC38A10, CNDP2, BCAM, KIF12, USP20, SOD3, RORC, SLC25A15P3, RFTN1, CRY2, RAPH1, KDM1B, ZBTB7C, ADGRG1, HHEX, AFF1, SPTLC3, NR3C2, IPCEF1, PEF1,
KCTD10, GRHL2, OXCT2, REEP5, SLCO2A1, VEGFA, MBTPS1, CTNND1, ZSCAN18, QRICH2, EDN3, NFIA, CPE, LIN7A, PARD6G, OGDHL, IP6K3, SETD3, HOPX, ZFP62, RP11-403I13.10, C1orf210, SEMA3D, CPQ, SNX1,
CABIN1, RP11-1348G14.6, ZNF804B, SLC43A3, IRS1, EFCC1, PATZ1, ADGRA3, PWWP3B, CDH5, SORBS2, RASSF4, NALF2, PKMP3, PTPN9, ATP4B, OR6R1P, ALDH1A1, GLIS3, PDIA4, CALR, SLC25A29, GSN, AQP4, PAK1,
KLHL22, HSD17B3, PLXNB1, KRT18P13, DEPTOR, ST6GALNAC3, BMPR1A, POLI, PLA2R1, SOX9, SEMA4A, RIMS4, PTPN4, RALGAPA2, DCAF8, MLNR, UBTF, ESRP2, FHDC1, TXNL1, RCBTB2, TIMP3, LIMK2, HOMER1, CTD-3116E22.6,
CRELD2, KIAA1671, PLS3, AIF1L, ERBB2, RBBP9, FGFR2, VSIG2, TRIB1, DRC11, LRRC75B, FSCN2, MYH14, TCTA, JUP, FOLR1, HECTD4, HEG1, RPL39P40, TOB2, SMOC2, LRP2, STOX2, HSD17B6, CWH43
